Activation of IRF3/IRF7 mediated by TBK1/IKK epsilon
Homo sapiens, miEAA, miRPathDB Reactome mature

microRNAs (13):
hsa-miR-6730-5p, hsa-miR-454-3p, hsa-miR-4295, hsa-miR-221-3p, hsa-miR-301b-3p, hsa-miR-4724-5p, hsa-miR-130a-3p, hsa-miR-6716-5p, hsa-miR-653-5p, hsa-miR-3666, hsa-miR-488-3p, hsa-miR-146a-5p, hsa-miR-301a-3p
